Organism: Homo sapiens
Source: ChEA3 tissue library, other lower GI
Content: genes co-expressed with the factor in samples of this tissue

Co-expressed genes (300):
OAZ1 PTOV1 UBXN6 HMG20B FKBP8 CDC37 MAP2K2 PPP2R1A GNB2 EMC10 DHX30 BTBD2 NELFB PRKCSH SF3B2 EEF1D NCAPH2 CENPB CD151 LMF2 NR1H2 RHOT2 AUP1 SGTA CISD3
RABL6 GPS1 MAF1 TRIR RPS28 PRMT1 PTPA RBM10 RAB11B PSMD4 PPP1R37 RNPS1 TUFM FASTK DDX54 SART1 ARF5 MED16 VPS4A GTPBP6 GPAA1 GSDMD CFL1 SLC25A6 RPL27A
SCYL1 PGLS TRMT2A TBL3 RALY CTDSP1 MAN1B1 RPL18A MTG1 BSG FZR1 ATP13A1 SCAF1 GUK1 ARHGDIA RPS15 EIF3G CLTA RUVBL2 ARFGAP1 TMEM129 TADA3 SSBP4 TIMM44 PSMC3
TCF25 RPL12 CDK16 ATP5MC2 FAM234A CXXC1 CHID1 EIF3C SLC35A4 RANBP3 FASTKD4 USF2 SLC75A1 TPI1 NAA10 JTB RPS14 CIRBP PSMA7 PSMD3 ERGIC3 MDK OGFOD3 VARS1 TRIM28
PTDSS2 PPIB BAG6 EIF5A MZT2B PELP1 CD99 RPL29 PRELID1 BAX MCRIP1 XAB2 DDX39A PEX6 MCRS1 SLC25A11 RPS25 ID3 COX4I1 PPP6R1 TLE5 SGSM3 ISYNA1 RHOC INTS11
GSTP1 POLR2E SELENOW EDF1 PARK7 MRPS26 SH3GL1 MRPL28 TELO2 HSPB1 DDX41 POLRMT CAPN1 SPPL2B RPS11 HNRNPAB RPL36 RPL11 DDX56 SF3B5 SHARPIN MEA1 SEZ6L2 PRDX5 MVB12A
PSMC5 RFX1 DYNLL1 RBCK1 MDH2 BOK ZFTRAF1 CPNE1 ARFGAP2 CST3 SLC35H1 ARFIP2 TMEM259 PRCC TMEM219 RFNG COPE IRF3 IDH2 AKR1A1 AURKAIP1 RNF40 RPL19 PDAP1 EIF3I
RPS20 NUDCD3 RPS9 DNPEP BRAT1 UBE2M MRPL4 CTDNEP1 LSM4 CCDC12 PTMS TRIP6 NUDC NOC2L TRAP1 MLST8 SNX17 CSNK2B DPP7 FLOT1 PIGQ FAAP100 RNH1 DUS1L AKT1S1
PTBP1 AP3D1 SF3B4 SSR4 NME2 RPS21 KDELR1 RPL37 SNRPB BCKDK PRDX2 COPS6 XRCC1 MLF2 USP11 BAP1 CORO1B SPSB3 STX4 PUF60 CYC1 UQCRC1 PHPT1 PSMD13 SLC2A4RG
SSU72 SIVA1 MRPS34 GIT1 RRP7A CRTC1 SCAMP4 FARSA OTUB1 PKN1 FAAP20 IDH3G COX7C ADAM15 PQBP1 ZNF282 VPS28 MAP2K7 PRPF6 COX6A1 THOP1 RPS10 MXD4 WDR13 NUP62
FAU MPG PSMB10 PPP1CA DYNC2I2 NDUFB10 LSM7 PLOD3 RANBP1 TECR PAXX CSNK1D PLD3 SNRPA NDUFB8 UBXN1 BUD23 SLC66A2 ZNF672 ATP5F1D NDUFV1 NACA NDUFS6 SRRT CHLSN
WDR45 HSF1 KLF16 TUBB4B SMARCB1 CHCHD2 CLASRP NOP53 CD2BP2 PFDN5 TMED9 STRA13 UBE2J2 MZT2A POLD1 RPL18 LYPLA2 ZNF703 PSME1 CRELD2 GHDC ZBTB17 NDUFA13 SF3A2 AP5Z1

Transcription factor: MBD3 (methyl-CpG binding domain protein 3)
